Organism: Homo sapiens
Source: Enrichr library Rummagene kinases
Set type: gene sets mined from supplementary tables of open-access papers
Resource: https://rummagene.com/

Genes (148):
- ABCC3 (ATP binding cassette subfamily C member 3)
- ABTB2 (ankyrin repeat and BTB domain containing 2)
- ACSL5 (acyl-CoA synthetase long chain family member 5)
- ADGRG1 (adhesion G protein-coupled receptor G1)
- ADTRP (androgen dependent TFPI regulating protein)
- AGTRAP (angiotensin II receptor associated protein)
- ANXA6 (annexin A6)
- AP1G2 (adaptor related protein complex 1 subunit gamma 2)
- ARRDC3 (arrestin domain containing 3)
- ASS1 (argininosuccinate synthase 1)
- B3GNT5 (UDP-GlcNAc:betaGal beta-1,3-N-acetylglucosaminyltransferase 5)
- BCLAF1 (BCL2 associated transcription factor 1)
- BHLHE40 (basic helix-loop-helix family member e40)
- CALCOCO1 (calcium binding and coiled-coil domain 1)
- CASP4 (caspase 4)
- CASP5 (caspase 5)
- CBLB (Cbl proto-oncogene B)
- CDKN1A (cyclin dependent kinase inhibitor 1A)
- CHST11 (carbohydrate sulfotransferase 11)
- CLDN12 (claudin 12)
- CLIP4 (CAP-Gly domain containing linker protein family member 4)
- COL6A2 (collagen type VI alpha 2 chain)
- CREBRF (CREB3 regulatory factor)
- CREG1 (cellular repressor of E1A stimulated genes 1)
- CRELD1 (CRELD disulfide isomerase 1)
- CSF3 (colony stimulating factor 3)
- CST3 (cystatin C)
- CTSB (cathepsin B)
- DALRD3 (DALR anticodon binding domain containing 3)
- DBNDD2 (dysbindin domain containing 2)
- DNAJB9 (DnaJ heat shock protein family (Hsp40) member B9)
- DUSP1 (dual specificity phosphatase 1)
- DUSP10 (dual specificity phosphatase 10)
- DUSP4 (dual specificity phosphatase 4)
- DUSP5 (dual specificity phosphatase 5)
- DUSP6 (dual specificity phosphatase 6)
- EGR1 (early growth response 1)
- EIF2S3 (eukaryotic translation initiation factor 2 subunit gamma)
- EIF2S3B (eukaryotic translation initiation factor 2 subunit gamma B)
- ELL2 (elongation factor for RNA polymerase II 2)
- EPAS1 (endothelial PAS domain protein 1)
- EPGN (epithelial mitogen)
- EPHX1 (epoxide hydrolase 1)
- ERO1B (endoplasmic reticulum oxidoreductase 1 beta)
- ESAM (endothelial cell adhesion molecule)
- FBXO32 (F-box protein 32)
- FHL1 (four and a half LIM domains 1)
- FOS (Fos proto-oncogene, AP-1 transcription factor subunit)
- GADD45A (growth arrest and DNA damage inducible alpha)
- GLIPR1 (GLI pathogenesis related 1)
- GRAMD1A (GRAM domain containing 1A)
- GRN (granulin precursor)
- GSN (gelsolin)
- GYPC (glycophorin C (Gerbich blood group))
- H6PD (hexose-6-phosphate dehydrogenase/glucose 1-dehydrogenase)
- HBP1 (HMG-box transcription factor 1)
- HERPUD1 (homocysteine inducible ER protein with ubiquitin like domain 1)
- HES1 (hes family bHLH transcription factor 1)
- HSP90B1 (heat shock protein 90 beta family member 1)
- HSP90B2P (heat shock protein 90 beta family member 2, pseudogene)
- HSPA5 (heat shock protein family A (Hsp70) member 5)
- IER2 (immediate early response 2)
- IGFBP6 (insulin like growth factor binding protein 6)
- IGFBP7 (insulin like growth factor binding protein 7)
- IL1A (interleukin 1 alpha)
- IL1B (interleukin 1 beta)
- IRAK2 (interleukin 1 receptor associated kinase 2)
- IRF9 (interferon regulatory factor 9)
- JUN (Jun proto-oncogene, AP-1 transcription factor subunit)
- JUNB (JunB proto-oncogene, AP-1 transcription factor subunit)
- JUND (JunD proto-oncogene, AP-1 transcription factor subunit)
- KDM4C (lysine demethylase 4C)
- KLF4 (KLF transcription factor 4)
- KLF6 (KLF transcription factor 6)
- LAMB1 (laminin subunit beta 1)
- LAMC2 (laminin subunit gamma 2)
- LHPP (phospholysine phosphohistidine inorganic pyrophosphate phosphatase)
- LRIG1 (leucine rich repeats and immunoglobulin like domains 1)
- LRRC8A (leucine rich repeat containing 8 VRAC subunit A)
- MAP3K7CL (MAP3K7 C-terminal like)
- MCL1 (MCL1 apoptosis regulator, BCL2 family member)
- MMP14 (matrix metallopeptidase 14)
- MNDA (myeloid cell nuclear differentiation antigen)
- MXRA7 (matrix remodeling associated 7)
- NDRG1 (N-myc downstream regulated 1)
- NOG (noggin)
- OAF (out at first homolog)
- ORAI1 (ORAI calcium release-activated calcium modulator 1)
- OS9 (OS9 endoplasmic reticulum lectin)
- P2RX4 (purinergic receptor P2X 4)
- PDLIM5 (PDZ and LIM domain 5)
- PHLDA2 (pleckstrin homology like domain family A member 2)
- PITPNM1 (phosphatidylinositol transfer protein membrane associated 1)
- PKM (pyruvate kinase M1/2)
- PLAAT3 (phospholipase A and acyltransferase 3)
- PLAT (plasminogen activator, tissue type)
- PMAIP1 (phorbol-12-myristate-13-acetate-induced protein 1)
- POLD4 (DNA polymerase delta 4, accessory subunit)
- PPP1R15A (protein phosphatase 1 regulatory subunit 15A)
- PTK2B (protein tyrosine kinase 2 beta)
- PTPRE (protein tyrosine phosphatase receptor type E)
- PYHIN1 (pyrin and HIN domain family member 1)
- R3HDM4 (R3H domain containing 4)
- RALGDS (ral guanine nucleotide dissociation stimulator)
- RBCK1 (RANBP2-type and C3HC4-type zinc finger containing 1)
- REPS2 (RALBP1 associated Eps domain containing 2)
- RIPK2 (receptor interacting serine/threonine kinase 2)
- RNH1 (ribonuclease/angiogenin inhibitor 1)
- RPS6KA2 (ribosomal protein S6 kinase A2)
- S100A6 (S100 calcium binding protein A6)
- SAT1 (spermidine/spermine N1-acetyltransferase 1)
- SAT2 (spermidine/spermine N1-acetyltransferase family member 2)
- SEC31A (SEC31 homolog A, COPII component)
- SEL1L3 (SEL1L family member 3)
- SEMA4B (semaphorin 4B)
- SERPINE1 (serpin family E member 1)
- SERPINE2 (serpin family E member 2)
- SERTAD1 (SERTA domain containing 1)
- SGK1 (serum/glucocorticoid regulated kinase 1)
- SHANK2 (SH3 and multiple ankyrin repeat domains 2)
- SLC16A1 (solute carrier family 16 member 1)
- SLC2A14 (solute carrier family 2 member 14)
- SLC2A3 (solute carrier family 2 member 3)
- SLC48A1 (solute carrier family 48 member 1)
- SPRY4 (sprouty RTK signaling antagonist 4)
- SRPX2 (sushi repeat containing protein X-linked 2)
- STAT2 (signal transducer and activator of transcription 2)
- STC1 (stanniocalcin 1)
- STING1 (stimulator of interferon response cGAMP interactor 1)
- TCP11L2 (t-complex 11 like 2)
- TGIF1 (TGFB induced factor homeobox 1)
- THSD4 (thrombospondin type 1 domain containing 4)
- TIMP1 (TIMP metallopeptidase inhibitor 1)
- TIPARP (TCDD inducible poly(ADP-ribose) polymerase)
- TMEM156 (transmembrane protein 156)
- TMEM71 (transmembrane protein 71)
- TNFAIP3 (TNF alpha induced protein 3)
- TNFSF15 (TNF superfamily member 15)
- TPP1 (tripeptidyl peptidase 1)
- TRIB1 (tribbles pseudokinase 1)
- UBA1 (ubiquitin like modifier activating enzyme 1)
- UFM1 (ubiquitin fold modifier 1)
- VEPH1 (ventricular zone expressed PH domain containing 1)
- YPEL5 (yippee like 5)
- ZBTB43 (zinc finger and BTB domain containing 43)
- ZEB1 (zinc finger E-box binding homeobox 1)
- ZFP36 (ZFP36 zinc finger CCCH-type)
- ZFP64 (ZFP64 zinc finger protein)

Set: PMC8933915-12935 2022 2542 MOESM7 ESM.xlsx-2-DG MET GS-TAC MET
Study: PMC8933915
